Organism: Homo sapiens
Source: Enrichr library PFOCR Pathways 2023
Set type: genes read from a pathway figure of a published paper
Resource: https://pfocr.wikipathways.org/

Genes (13):
- AIFM2 (AIF family member 2, ferroptosis suppressor)
- ATM (ATM serine/threonine kinase)
- ATR (ATR checkpoint kinase)
- BID (BH3 interacting domain death agonist)
- CA1 (carbonic anhydrase 1)
- CASP9 (caspase 9)
- MDM2 (MDM2 proto-oncogene)
- MYC (MYC proto-oncogene, bHLH transcription factor)
- NR1I3 (nuclear receptor subfamily 1 group I member 3)
- PERP (p53 apoptosis effector related to PMP22)
- PLG (plasminogen)
- PTEN (phosphatase and tensin homolog)
- TSC2 (TSC complex subunit 2)

Gene set: PMC8105803 F6
Study: PMC8105803
